# mantle zone of r3BM

Organism: Mus musculus
Source: Enrichr library Allen Brain Atlas
Set type: genes expressed above or below the brain average in a brain structure
Resource: http://www.brain-map.org/

Up-regulated or higher (301):
A1bg, Aarsd1, Abca7, Abraxas2, Acrbp, Adamts10, Adamts2, Adss1, Agap1, Agap3, Aldh16a1, Allc, Alms1, Ambn, Ank1, Ankrd35, Anln, Antkmt, Anxa4, Anxa5, Ap3s2, Apba1, Asb6, Atmin, Atp8a2,
B3gat3, Bbs5, Bcan, Bcas3, Blmh, Bpifb1, Brca2, C10ORF88, C14ORF37, C16ORF52, C2ORF72, Ca13, Cabp7, Cacng1, Capn1, Carmil2, Ca3, Cast, Ccdc127, Ccnh, Cdh23, Cdh7, Cdk2ap1, Cfap68, Chaf1a,
Chaf1b, Chrm2, Cish, Clca2, Clec12a, Clrn3, Cntnap4, Col27a1, Coq7, Cotl1, Cox4i1, Crebzf, Crhr1, Crtac1, Csdc2, Cstb, Ddt, Dennd2c, Dennd5a, Deptor, Dgkq, Dip2c, Dll1, Dnlz, Dpysl4,
Edem1, Eef1d, Eif2b3, Eif4a3, Elf4, Elmo1, Emd, Emilin2, Ephb3, Ermp1, Esrrg, Etv6, Fabp3, Fam124b, Fam163a, Fam98c, Fan1, Fez2, Fgfr1, Fhip2a, Fibin, Foxd4, Fstl1, Galntl5, Gask1a,
Gfod1, Ghrhr, Glcci1, Glp1r, Glrx5, Gls, Gmps, Gnat2, Gpr137, Gpr37, Gprc5b, Grn, Gtf3c2, Hapln4, Hecw1, Hgd, Hif3a, Hlx, Hmga1, Hook3, Hsd17b7, Il1rapl2, Impg1, Insl5, Insl6,
Ints3, Iqcj, Irx1, Irx2, Itgb5, Kank4, Lama1, Ldlrap1, Lrrc34, Lrrc49, Lrsam1, Mab21l2, Mapk13, Mark4, Mcm3, Med27, Mgat5, Mns1, Mpp4, Mrap2, Mrpl13, Mrpl35, Mrpl45, Msto1, Mthfsd,
Myo1a, Myo1c, Myom3, NAT6, Ndst4, Ndufb9, Nefl, Neu2, Nherf2, Nme5, Nr1h4, Nrip2, Ntf5, Nup210, Oasl2, Optn, Osbpl5, Osbpl6, P2rx2, P2ry13, Pacsin2, Paics, Panx2, Paqr8, Pars2,
Patz1, Pcbp3, Pcdhb16, Pcmtd1, Pdgfrl, Pdlim2, Pex14, Pfdn4, Pfkfb2, Pgghg, Pglyrp2, Phf20, Phkb, Phldb2, Phospho2, Pik3r4, Pirb, Pknox1, Plb1, Plekhf2, Pnpla2, Pnpo, Poc1b, Pou2af3, Ppcdc,
Ppil3, Ppp1r3d, Pttg1ip, Pym1, Qprt, Rab30, Rabepk, Rassf8, Rbm11, Rchy1, Rgs6, Rida, Rnd2, Rnf115, Rnf152, Ropn1l, Rorc, Rragb, Rtn2, Scarb1, Scg3, Sclt1, Scnn1g, Sdcbp, Sec16b,
Sec24a, Sema3e, Aig1, Spp1, Sh2d7, Sipa1l2, Sirt4, Slc12a3, Slc19a1, Slc20a1, Slc25a17, Slc25a5, Slc27a4, Slc36a4, Slc5a1, Slc6a12, Slc7a5, Slco3a1, Smtnl2, Snap91, Snrpd2, Spag1, Spata7, Spr, Sptlc3,
Srgap3, St3gal1, St3gal3, St3gal4, St6galnac4, Stk11ip, Sytl4, Taf13, Tars1, TAS2R7, Tbrg4, Tcf12, Tfpi, Tle2, Tll1, Tmcc2, Tmed4, Tmlhe, Tnn, Tonsl, Top3b, Tor1aip2, Tph2, Traf5, Traf7,
Trappc5, Trip11, Tsfm, Tshz2, Tssk4, Tubgcp3, Ube2v1, Upf2, Usp48, Utrn, Vars1, Vasp, Vps37a, Vps52, Vsnl1, Whamm, Wnt3, Wwp2, Yif1a, Zcchc17, Zfp521, Zfyve19, Zhx1, ZNF384, ZNF764,
Zscan29

Down-regulated or lower (300):
Tmem215 Plxdc2 Rxfp2 Srsf7 Orai3 Gnai2 Rims3 Zgpat Trim40 Serpinc1 Slc15a5 Syt10 Bmper Ltbr DYNLT1 Trim45 Spats2l Vrk1 Rbpms Vwa5b1 Dnaaf19 Il4ra Smarca1 Tbccd1 Shisa7
Dlk2 Tnfrsf18 Prkcg Inpp5d Tmem63c Large1 Cpne4 Serp2 Trim65 Cacna1g Met Elovl7 Pfkfb1 Ptpro Necab1 Pfkfb4 Rtn4rl2 Khdrbs2 Ro60 Rcn1 Cux2 Plagl1 Saxo6 Zmym6 Lypd6
Vegfc Cacng3 Coch Nell1 Fxyd7 Slc2a9 Rab3c Ar Lepr Srebf2 Stag3 Lratd1 Il7r Ptprk Cadps2 Lgals4 Tpm3 Opn1sw Tmem213 Tnc Cdh4 Pcdhga10 Psme2 Mcub Odf1
Gramd4 Mybpc1 Dlg2 Ttll8 Grid1 Drc5 Ankrd45 Ubtd1 Slc25a14 Apbb1ip Sra1 Hrh3 Hey2 Bmp2k Kcnk5 Kcna4 Plcb1 Galntl6 Shisal1 Terf2 Alk Cgref1 Fads2 Gpn1 Pcdhgb4
C7ORF31 Lrrtm4 Pde8b Plpp5 Rxfp3 Astn2 Msn Nr4a3 Tmem86a Eif2a AIM1 Cacng8 Slc26a9 Neil2 Clstn2 Ccdc82 Plekhh2 Nat14 Tnfrsf1a Srsf11 Dlx6 Ager Galr3 Gria1 Zfp580
Chmp6 Apoa1 Kcnip2 Pwwp3b ZNF483 Cep57 Pou2f2 Ctnnd2 Wnk4 Il36g Fxyd6 Lingo3 S100a13 Spz1 Tm4sf1 Dhrs7b Ano7 Pcdhgc4 Phactr2 Slc37a1 Zc3h3 Ankrd26 Map3k14 Pcdhga4 Gemin8
Elfn1 Hnrnpa2b1 Rgr Six6 Msc Gstcd Septin8 Panx1 Ssx2ip Rgs13 Akap7 Tmem91 Scube1 Or5ar1 Syt14 Zmat1 Kctd13 Saxo2 Csrnp3 Thsd7a Gkn1 Kirrel3 Pcdh20 Zdhhc2 Lyg2
Inpp4b Zfp92 Raver2 Mybpc3 Tmem8b Pnck Rgs9 Pter Id4 DEFB116 Rdm1 Calb1 Ncan Kremen2 Cntn5 Gnb4 Stac Prss46 Gad1 Zfp512b Pcdhga5 Tas2r131 Rasgrf2 Galnt13 Cxadr
Nwd1 Tsnaxip1 Insyn2a Map3k15 Vwc2 Zmynd10 Pramel13 Cdk5r1 Eef2kmt Gpbp1 Cep295nl Elmo2 Gnai1 Pcdha12 Synpr Pgm5 Mrpl38 Camk1 Cuedc1 Sphkap Adcy2 Slc5a7 Fam72a Nek11 Pcgf5
Gprasp1 Tmem42 Pcdhga8 Nr2f1 Atp2b4 Zdhhc17 Sf3b1 Ttpal Tram1 Ddah1 Sorcs2 Polr1f C3ORF70 Tac1 Ska1 Cdc40 Gda Cfap184 Ier5l C17ORF97 Cbln1 Celf5 Mid1 Tmem47 Sirpa
Fstl4 Rccd1 Atxn3 Mmd Doc2b Ccdc73 Pcdh8 Drp2 Tmem212 Sox30 Gins2 Cnksr1 Ctxn1 Mis18bp1 Magi3 Pnma3 Ajap1 Ptchd3 Icam5 Qtrt2 Shroom4 Ogfrl1 Pxdn B9d1 Samd14
Ppp1r3g Vip Trem2 Calhm6 Adam12 Ttc28 Zfp335 Lhx2 Ndufb11 Limd2 Zpbp Pole Bag4 Astn1 Oas3 Ap1s2 Scube2 Pcdhga9 Por Stk32c Dhtkd1 Gas7 Tmie Celf3 Adam21
